Compound: PD228141
Species: Homo sapiens
Database: Probes & Drugs

Targets (11):
- CAWG_05553: cellular pActivity 5.54
- CCR6 (C-C motif chemokine receptor 6): biochemical pActivity 4.71
- FBXO3 (F-box protein 3): biochemical pActivity 5.3
- FFP: biochemical pActivity 5.6
- HTT (huntingtin): biochemical pActivity 5.35
- KDM4E (lysine demethylase 4E): biochemical pActivity 4.45
- KMT2A (lysine methyltransferase 2A): biochemical pActivity 4.95
- L3MBTL1 (L3MBTL histone methyl-lysine binding protein 1): biochemical pActivity 5.3
- MAPT (microtubule associated protein tau): biochemical pActivity 4.75
- MEN1 (menin 1): biochemical pActivity 4.95
- RORC (RAR related orphan receptor C): biochemical pActivity 5.48
